Organism: Mus musculus
Source: ChIP-Atlas target genes
Method: ChIP-seq peaks within 1 kb of the transcription start site, averaged over public experiments; at most 1,000 genes are listed

Genes ranked by mean peak score (1000):
Slc35b1, Asmt, Tpgs1, Sumf1, Micos10, Nup85, Sart3, Iscu, Cdk5rap2, Rps15a, Psmb5, Akap11, Hspa9, Psph, Cct6a, Lrr1, Prpsap1, Upf2, Exosc5, Bckdha, Dnaaf10, Pno1, Ufm1, Rbm39, Puf60,
Lyrm4, Fars2, Zwilch, Rpl4, Bzw1, Ercc6l2, Usp31, Zzz3, Rpp38, Wdr77, Gorab, Atp5pb, Pibf1, Dis3, D1Pas1, Vmn2r4, Blcap, Mapk14, Mrpl11, Prkcsh, Odad3, Rpl17, Cox7a2l, Naa38, Cyb5d1,
Spdl1, Psmd5, Mrps14, Mbtps1, Fubp1, Dnajb4, Cdk12, Cdc5l, Styxl1, Smc2, Oasl1, Mdh2, Mrps7, Gga3, Atf7, Micu3, Tbck, Aimp1, Rexo1, Usf1, Cct5, Atpsckmt, Skp1, Ndufb5, Ncoa4,
Mrpl47, Cd2ap, Trappc2b, Exosc10, Hadhb, Hadha, Srd5a1, Nsun2, Vdac2, Rpl21, Stxbp4, Cox11, Ap3m1, Adk, Churc1, Pes1, Pdap1, Mapkapk5, Bud31, Rps7, Tsc1, Suclg1, Sugp1, Mau2, Edrf1,
Supt5, Cand1, Rps29, Denr, Zfp524, Lemd2, Fiz1, Ttc32, Stam2, Mre11a, Ankrd49, Psmd1, Sf3b3, Cog4, Upf3a, Atp5mg, Gpatch3, Nprl3, Nup58, Ddx39b, Phf14, Coxfa4, Zfp661, Tyw5, Thap1,
Mrps5, Maip1, Taf1d, Bkgd, Rps6, Cct8, Ap1g1, Mettl16, Tab1, Relch, Pign, Pcbp1, 2410002F23Rik, Trmo, Polr3f, Gtf3c6, Dzank1, Aars2, Rcc1l, Ywhae, Smg7, Rpl10a, Ccdc172, Top3a, Tas1r1,
Smcr8, Nol9, Ankfy1, Mrtfb, Dbr1, Armc8, Zranb2, Fancl, Smndc1, Stk38l, Ireb2, Ipo13, Supv3l1, Ergic2, Rps19, Ube2i, Nanp, Zkscan2, Slx4ip, Mkks, Dync2i2, Morf4l1, Ube2d3, Vps33a, Mfsd1,
Nfyc, Micu2, Ddx20, Prepl, Gpbp1, Gosr2, Camkmt, Khsrp, Stam, Ccdc124, Ash2l, Smdt1, Txndc15, Npm1, Thap7, Nudt1, Hps5, Gtf2h1, Caml, Hspa12a, Eno4, Scamp5, Gtf3c4, Ddx31, Mrto4,
Emc1, Slmap, Vps11, Epc1, Smarca5, Phf5a, Lsm6, Aco2, Tti1, Ttc14, Rprd1b, Rbm26, Nktr, Vps4b, Zfp335, Ube2d2a, Nbas, Dzip3, Cip2a, Septin7, Gga1, Dedd, Acot4, Ptma, Slc61a1,
Zfp507, Vps35, Orc6, Proser1, Nhlrc3, Gatb, Taf9, Rad17, Mms22l, Ak6, Tmem18, Tm9sf4, Naa35, Mcoln1, Ccdc62, Poldip3, Agbl3, Snrpa1, Sec62, Tmco1, Thada, Pnrc2, Pcif1, Rbm12, Cpne1,
Coq9, Ciapin1, Tsn, Kat7, Mob1a, Ufc1, Hacd2, Chtop, Zfp518a, Sec61b, Ndufs2, Bax, Alg2, Nsun3, Washc5, Trit1, Pop7, Nsmce2, Eif4a3, Rbbp5, Map3k7, Eif4enif1, Myef2, Ddhd2, Srrt,
Rpl7a, Med22, Tmprss12, Gbe1, Atg14, Srsf10, Rraga, Acot2, Nmd3, Ctdp1, Josd2, Golga5, Dido1, Raver1, Haspin, Vcf1, Mtnap1, Spo11, Zfyve26, Zfp882, Rad51b, Rce1, Polr2e, Gid8, Nudt2,
Kif24, Drc8, Med1, Dpysl2, Pbld2, Hnrnph3, Vmac, Scaf1, Ndufa11, Slc25a11, Rnf167, Cradd, Zdhhc6, Zc3h18, Wdr27, Vti1a, Stag3, Sfswap, Pet117, Khdc4, Kat14, Gpc2, Gdi2, Atp6v0c, 1600012H06Rik,
Dars1, Tmem183a, Vars1, Sycp1, D17H6S56E-5, Cln3, Tepsin, Ndufaf8, Copb2, Rpl35a, Mfsd8, Iqcg, Zbtb40, Tubgcp5, Szrd1, Rbm33, Otub1, Tmem17, Qrich1, Creld2, Alg12, Ube3b, Tm9sf1, Rps3a1, Mvd,
Kctd10, Hspa4, Dhx9, Cyc1, Nucleolin, Ranbp3, Prkacb, Nbn, Eftud2, Dnaaf19, Tia1, Mettl25, Herc1, Ccdc59, Ccdc167, Ppp1r12b, Mkrn3, Gabpb2, Abhd18, Tmem209, Ssmem1, Txnl4b, Golm2, Eif4g2, Dhx38,
Ndufb3, Hycc2, Coil, Chst12, Aatf, Vac14, Timm17a, Ppp4r3b, Ppp1r2, Cdc45, Zfp655, Exosc2, Aga, Zfp346, Wdr75, Rpa2, Ube2t, Rnf4, Ptpa, Mkln1, Crat, BC004004, Chrac1, Zc3hc1, Usp47,
Tbc1d2, Pgap2, Nup98, Mto1, Gadd45gip1, Arfgap2, Ap3d1, Tmem258, Rnpc3, Fen1, Etfa, Rbpj, B230219D22Rik, Rnf220, Rbm46, Cactin, Map2k5, Ccng2, Arhgap11a, Wdr33, Wasl, Riox2, Ubxn8, Naca, Acot1,
Mcmbp, Rbsn, Osbpl11, Btbd3, Arnt, Selenof, Ndc1, Mtfr1l, Hyou1, Hs2st1, Csnk1d, Xpo5, Ptbp2, Prrc2a, Polh, Ncapg, Exoc6, Dph6, Dennd6a, Ttc8, Riok2, Rcan1, Kazald1, Tm2d1, Srp72,
Rbl1, Pxmp2, Pole, Mrps30, Gtf3c2, Cep162, Brf1, Ark2n, Raf1, Mrps18a, Eif2s3y, Zswim9, Utp20, Secisbp2l, Ndufb1, Lig1, Heatr6, Cpsf2, Slc39a9, Erh, Atxn7l2, Zfp451, Rnf157, Rnasek, Prkar1a,
Slc5a6, Rwdd1, Rpl26, Rab33b, Isca1, Grb2, Eef1ece2, Eef1akmt4, Csde1, Atraid, Alg3, Ube3c, Taf6, Prrc1, Get1, Cnpy4, Taf5, Rpp14, Nol12, Lamtor5, Htd2, Eef1e1, Dym, Tmem131, Ssbp1,
Kctd20, Usp15, Phkb, Mrps9, Mettl22, Itfg1, Ubn2, Mrpl48, Mrpl45, Lman1, Cul5, Tspyl1, Taf4, Suds3, Smc1b, Setdb2, Rps28, Rbm15, Polr2b, Noa1, Ndufa7, Mob2, Lamp1, Gm45935, Fam162a,
Commd10, Cetn3, Mix23, Ccdc186, Cab39l, Psme3, Prkar1b, Pole4, Napepld, Hbs1l, Gxylt1, Dnajc11, Dnaaf5, Zfp638, Mff, Ints13, Fgfr1op2, Pias4, Ilf3, Eif2b5, Tdrd12, Smarcad1, Pptc7, Mak16, Fntb,
Commd9, Clptm1, Ankrd13c, Abhd10, Zcchc3, Mrps11, Mrpl46, Ehd1, Cipc, 6820408C15Rik, Zmym4, Yipf3, Sh3bgrl2, Polr1c, Pccb, Ncapg2, Hmgxb4, Casd1, Als2, Yy1, Polr1f, Rragc, Prdx1, Mrpl54, Fam135a,
Ccni, 2010109A12Rik, Dynlt2a2, Dynlt2a3, Dhx15, Adnp, Ermardl2, Spg11, Smarca4, Sgta, Haus1, Dpp8, Cltc, Atp5f1a, Tfrc, Fam204a, Tasor2, Sugct, Pnisr, Mplkip, Morc3, Rae1, Prrc2c, Nrf1, Hagh,
Fahd1, Calm3, Atl2, Ythdf2, Vps35l, Pkig, Notch2, Naa16, Kansl2, Iws1, Icmt, Fam98b, Dguok, Ddah1, Anapc10, Abce1, Tmem267, Ncdn, Map3k4, Arf3, AU040320, Terf2, Rps23, Dock6, Zbtb18,
Wdr70, Rufy2, Rbx1, Rab22a, Nfrkb, Mpdu1, Ginm1, Eif3d, Appbp2, Tsfm, Ndufa9, Mrpl19, Map10, Klhl40, Afg1l, Wdr43, Ube2b, Ss18l2, Slc37a3, Slc18a1, Ppp1r15b, Nptn, Hemk2, Itgb3bp, Efcab7,
Dnajc27, Cnot1, Cep126, Atp6v1b2, Armc5, Zfp696, Yap1, Tstd2, Rps14, Ncbp1, Mios, C2cd5, Ascc1, Anapc16, Ufl1, Trmt5, Slc38a6, Rps15, Rps11, Rasef, Hmgcr, Txndc9, Smarcc1, Rps12, Pih1d1,
Oip5, Nusap1, Ndufb8, Mtch2, Ice1, Eif5b, Eif5, Camta1, Ankle2, Aldh16a1, Zfp523, Xkr6, Unk, U2af1, Tmem97, Tex9, Tab2, Rnf17, Rad50, Ptar1, Preb, Ppp2r5a, Pafah1b1, Mysm1, Map9,
Lman2l, Hlcs, Ckap2, Zfp672, Zfp566, Tnrc6a, Suz12, Sh3bp5l, Rspry1, Rexo4, Rbm19, Psme3ip1, Oxa1l, Nelfa, Anapc1, Zcchc7, Yod1, Wdr31, Vps52, Sugt1, Slirp, Rps18, Pick1, Nrp, Map1lc3a,
Iqch, Ints12, Gstcd, Auh, Arf1, Alkbh1, Aagab, Zbtb17, Vdac3, Tspan3, Troap, Tatdn3, Slc35b3, Setd3, Safb2, Safb, Rps27rt, Rad54b, Rab13, Nsl1, Dnajc13, Crk, Ccnk, Usp10, Ufsp2,
Ube2l3, Susd6, Snrpe, Pemt, Mtf2, Mlxip, Med30, Gtf2a1, Ddx59, Cacybp, A430005L14Rik, 2300009A05Rik, Cfap96, Tex13b, Ppig, Lmtk2, Zfp445, Yeats4, Vti1b, Bltp3b, Tubgcp3, Tomt, Tmem143, Syngr4, Srek1,
Selenos, Rmi1, Parp6, Nol7, Myl12a, Lamtor1, Hnrnpk, Clcn7, Arhgap39, Zfp213, Taf3, Rsrc2, Rrm1, Phf20l1, Ndufa10, Ndrg3, Naa25, Mrpl27, Kntc1, Kbtbd12, Intu, Gosr1, Eme1, Ate1, Ss18,
Sf3b1, Phax, Ndufa5, Exd2, Dnajc7, Dhx36, Cxxc1, Cops3, Asb15, Aldh7a1, Acot6, Zxdc, Zfp317, Ublcp1, Ndufc1, Ndc80, Inip, Eif4h, Ddost, Rgs12, Nup205, Get4, Degs1, Suco, Rps8,
Rarres1, Mier1, Ino80, Huwe1, Dnlz, Clk4, BC049762, Adad1, Trrap, Srsf6, Rundc1, Ptrhd1, Ptges3l, Hjurp, Glrx3, Eea1, Dctn4, Cep72, Cenpo, A730008H23Rik, Slc9d1, Snrpa, Ndufa6, Nagpa, Lrif1,
Hcfc2, Gar1, Eif4g3, Derl3, Dcun1d2, BC024978, Atp6v1c1, Wdr41, Vps13d, Srsf3, Spg7, Smarcb1, Rab3gap1, Pigv, Nus1, Med25, E2f7, Ccdc12, AW549877, Timm13, Strap, Rnft1, Pgls, Nsfl1c, Hcfc1,
Uqcc2, Taok1, Snx5, Mis12, Mgme1, Lrch3, Htra2, Dync1li2, Derl2, Actr8, Vma12, Tecpr2, Sugp2, Strn, Samm50, Qsox2, Poldip2, Pofut2, Nup188, Myo5a, Mtbp, Mrpl58, Mrpl13, Dolk, Deptor,
Cinp, Armc6, Acot5, Washc4, Tmem222, Tasor, Slc15a4, Rab10, Psmg2, Mob1b, Cep76, Ccnl2, Ap4e1, Zranb1, Stk11, Slc39a7, Rxrb, Rbl2, Nedd1, Miga1, Lsm14a, Kifc5b, Eif3e, Dip2b, Adck5,
Wdhd1, Trpm7, Trappc8, Socs4, Psmb7, Ppa1, Odf2l, Msh4, Mettl23, Metap1, Fbxo22, Drg1, Cox18, Tmem217, Tbc1d22b, Sox30, Sf3a2, Rbm44, Prpf4b, Plekhj1, Nt5el, Mrps28, Mnd1, Lsm11, E2f6,
Cnot11, Bsdc1, Arhgdia, Zfp68, Zfp617, Tysnd1, Snap29, Sdhb, Radil, Pi4ka, Hnrnpul1, Ezh1, Ap1ar, Zfp781b, Zfp433, Washc2, Usp32, Tmem201, Thyn1, Rbm12b2, Pi4kb, Naxe, Gtf2h3, Gm32687, Gm3055,
Epn2, Eif2b1, Cpeb4, Btaf1, Acad8, Srd5a3, Spag16, Smim10l1, Smc3, Slc39a11, Slc25a36, Rnf149, Rnf11, Nol11, Fbxo28, Cog1, Cnot3, Cep350, Zc3h6, Xpo4, Tfdp2, Srp68, Slc66a1, Sf3a1, Psmd12

Factor: Sfmbt1 (Scm-like with four mbt domains 1)
